Organism: Homo sapiens
Source: Harmonizome dataset GO Biological Process Annotations 2015
Set type: biological process

Genes (15):
- ADAR (adenosine deaminase RNA specific)
- AICDA (activation induced cytidine deaminase)
- APOBEC1 (apolipoprotein B mRNA editing enzyme catalytic subunit 1)
- ASF1A (anti-silencing function 1A histone chaperone)
- ATAD2 (ATPase family AAA domain containing 2)
- ATAD2B (ATPase family AAA domain containing 2B)
- BCDIN3D (BCDIN3 domain containing RNA methyltransferase)
- DND1 (DND microRNA-mediated repression inhibitor 1)
- HMGA1 (high mobility group AT-hook 1)
- PHF2 (PHD finger protein 2)
- PHF8 (PHD finger protein 8)
- POU5F1 (POU class 5 homeobox 1)
- TERT (telomerase reverse transcriptase)
- TET1 (tet methylcytosine dioxygenase 1)
- TGFB1 (transforming growth factor beta 1)

Set: negative regulation of gene silencing
Any process that decreases the rate, frequency, or extent of gene silencing, the transcriptional or post-transcriptional process carried out at the cellular level that results in long-term gene inactivation. (Gene Ontology, GO_0060969)
Link: http://amigo.geneontology.org/amigo/term/GO:0060969
